GO term: nuclear DNA-directed RNA polymerase complex
Species: Bos taurus
Database: Gene Ontology annotations
Description: A protein complex, located in the nucleus, that possesses DNA-directed RNA polymerase activity.
Identifier: GO:0055029
Parent terms: is a DNA-directed RNA polymerase complex; is a nuclear protein-containing complex; part of nucleoplasm
Child terms with annotated genes: alpha DNA polymerase:primase complex (5); RNA polymerase II, core complex (17); RNA polymerase II, holoenzyme (62)
Aspect: cellular component
Evidence codes: IEA electronic annotation

Genes annotated directly (1):
- POLR2G (RNA polymerase II subunit G): part of, IEA

Further genes annotated to more specific terms (66):
- A0A3Q1LVV9
- A0A3Q1LYQ0
- CCNH (cyclin H)
- CDC73 (cell division cycle 73)
- CDK7 (cyclin dependent kinase 7)
- CTR9 (CTR9 homolog, Paf1/RNA polymerase II complex component)
- ERCC2 (ERCC excision repair 2, TFIIH core complex helicase subunit)
- ERCC3 (ERCC excision repair 3, TFIIH core complex helicase subunit)
- GTF2A1 (general transcription factor IIA subunit 1)
- GTF2A1L (general transcription factor IIA subunit 1 like)
- GTF2A2 (general transcription factor IIA subunit 2)
- GTF2E1 (general transcription factor IIE subunit 1)
- GTF2E2 (general transcription factor IIE subunit 2)
- GTF2F1 (general transcription factor IIF subunit 1)
- GTF2F2 (general transcription factor IIF subunit 2)
- GTF2H1 (general transcription factor IIH subunit 1)
- GTF2H2 (general transcription factor IIH, polypeptide 2, 44kDa)
- GTF2H3 (general transcription factor IIH subunit 3)
- GTF2H5 (general transcription factor IIH subunit 5)
- KAT2A (lysine acetyltransferase 2A)
- LEO1 (LEO1 homolog, Paf1/RNA polymerase II complex component)
- LOC101906592 (transcription initiation factor TFIID subunit 12-like)
- LOC112442960 (transcription initiation factor TFIID subunit 11)
- LOC511494 (uncharacterized LOC511494)
- MNAT1 (MNAT1 component of CDK activating kinase)
- MYZAP (myocardial zonula adherens protein)
- PAF1 (PAF1 homolog, Paf1/RNA polymerase II complex component)
- POLA1 (DNA polymerase alpha 1, catalytic subunit)
- POLA2 (DNA polymerase alpha 2, accessory subunit)
- POLR2A (RNA polymerase II subunit A)
- POLR2B (RNA polymerase II subunit B)
- POLR2C (RNA polymerase II subunit C)
- POLR2D (RNA polymerase II subunit D)
- POLR2E (RNA polymerase II, I and III subunit E)
- POLR2F (RNA polymerase II, I and III subunit F)
- POLR2H (RNA polymerase II, I and III subunit H)
- POLR2I (RNA polymerase II subunit I)
- POLR2J (RNA polymerase II subunit J)
- POLR2K (RNA polymerase II, I and III subunit K)
- POLR2L (RNA polymerase II, I and III subunit L)
- POLR2M (RNA polymerase II subunit M)
- PRIM1 (DNA primase subunit 1)
- PRIM2 (DNA primase subunit 2)
- RTF1 (RTF1 homolog, Paf1/RNA polymerase II complex component)
- SKIC8 (SKI8 subunit of superkiller complex)
- TADA3 (transcriptional adaptor 3)
- TAF1 (TATA-box binding protein associated factor 1)
- TAF11 (TATA-box binding protein associated factor 11)
- TAF12 (TATA-box binding protein associated factor 12)
- TAF13 (TATA-box binding protein associated factor 13)
- TAF2 (TATA-box binding protein associated factor 2)
- TAF3 (TATA-box binding protein associated factor 3)
- TAF4 (TATA-box binding protein associated factor 4)
- TAF4B (TATA-box binding protein associated factor 4b)
- TAF5 (TATA-box binding protein associated factor 5)
- TAF5L (TATA-box binding protein associated factor 5 like)
- TAF6 (TATA-box binding protein associated factor 6)
- TAF6L (TATA-box binding protein associated factor 6 like)
- TAF7 (TATA-box binding protein associated factor 7)
- TAF7L (TATA-box binding protein associated factor 7 like)
- TAF8 (TATA-box binding protein associated factor 8)
- TAF9 (TATA-box binding protein associated factor 9)
- TBP (TATA-box binding protein)
- TBPL1 (TATA-box binding protein like 1)
- TUFT1 (tuftelin 1)
- TWNK (twinkle mtDNA helicase)
